Organism: Homo sapiens
Source: ChEA3 tissue library, pancreas
Content: genes co-expressed with the factor in samples of this tissue

Co-expressed genes (300):
SPEN, AAK1, RBBP6, TAC4, REV3L, SMG1, ATXN7, JMJD1C, ANKHD1, CHD2, NPIPB6, POU2F1, EP300, PRRC2C, RP11-82O19.2, UBE2V1P1, NPM1P30, KMT2C, MTND2P2, SPRED3, MTND5P26, RPL12P20, NPIPB4, REL, RP11-274B21.1,
ASH1L, PHF21A, RP11-182I10.1, NUTM2HP, RLIMP1, OCLM, MTND5P14, AC009060.1, LINC01347, MTND5P2, RP11-289A15.1, VPS13B, EBLN2, RP11-571F15.2, RP11-359I18.1, DNAJC19P5, RP11-927P21.12, RP11-382A20.1, MTND1P11, NFAT5, MTND4P14, TPM3P1, LHFPL5, LRCH3, MASP2,
MFSD1P1, DMTF1, MTCYBP32, COX6CP13, NECTIN4-AS1, PBOV1, ZNF292, HNRNPA1P68, USF3, DAO, BTBD18, BRD7P4, AL023875.1, HMGB3P7, CTD-2325K12.1, AIG1P1, SLC24A1, AC069063.2, PSMD8P1, OR4A14P, ATXN2, AC004824.1, AC004824.2, ATP9B, DNAJB7,
RP11-537I16.2, OLA1P1, RP11-382B18.5, MTCYBP3, RP11-317F20.2, BRD10, RP5-926E3.1, YBX1P8, MTATP6P11, GATAD2B, ZNF774, RP11-548H18.2, AC008074.1, PRDM2, BPTF, SRRM1, IQCN, MAPK6P3, KMT2E, AC012513.4, AL596220.1, RP11-834C11.7, OR7E162P, HIVEP1, ZNF462,
AP000687.1, AC090154.1, RBM25, RP3-425C14.6, AC002984.2, RP11-30B1.1, TAS2R15P, LRRC37A3, MTCO3P2, AC131263.1, ZNF101P2, SUMO2P8, AC131056.6, MTRNR2L12, LRRFIP1, RALGAPA1P1, PCLO, MTRNR2L1, RPL36AP33, HMGB1P23, RP11-1109M24.14, SETD2, RP11-174N3.4, RP11-1023L17.1, RP11-347C12.1,
DNAJC19P1, MAMLD1, RP11-667K14.8, BLOC1S6, RNF32, BAZ2B, RP11-328C8.2, RPS12P27, RP11-573M3.3, TAS2R63P, TNRC6B, PLGLB1, DIP2C-AS1, IDI2, RP11-792A8.1, RP11-393I2.2, FCF1P4, ATP6V0E1P2, AGO2, MTND5P15, RP11-365D9.1, RP11-1113L8.6, OMG, MTND4P10, ZDHHC14,
MTCO2P11, RP11-492I2.1, EEF1B2P7, AC004893.10, ATP5MFP6, ZNF571, HNRNPH1P1, MPV17L, UBE2Q2P8, ABI2, TRIM33, RP11-332O19.2, ZC3H12B, HTR3B, RP11-697H9.5, RP11-384L8.2, ETV6, RP11-382D8.3, CLIP1, CTD-2560C21.1, DNHD1, RP3-406A7.5, RP11-592P9.3, BMS1P1, SUMO2P14,
PAICSP1, CARINH, CALM2P2, SKINT1L, ZC3H6, CLIP3, MTRNR2L10, RP11-17P16.2, AC016549.1, NIPBL, MTND4P32, TSTD2, ORC4, NANOGP5, RP11-392A14.9, CNOT4, GSG1, CTD-2339M3.1, SMG1P1, PCDHGA8, EP400P1, LMLN, ASB15, MBD5, RP11-814E24.3,
TET2, RP11-713H12.2, BRCC3P1, RP4-744I24.4, DDX3P1, PHIP, PFN1P2, SETD5, RP11-322D14.1, RPL7P39, INO80D, RP1-130L23.1, ZNF552, MTCO1P11, USP49, AC023283.1, KANSL1, LHFPL7, RP11-927P21.6, HSPA8P19, AC124914.3, HSPE1P28, MTRNR2L6, GJB7, DDX18P5,
ZNF442, AP000662.9, HNRNPA1P15, RP11-384K6.6, RP11-697N18.2, BRD4, GAPDHP49, KLF7, MTCO1P19, DST, FKBP1AP2, NUP214, ZNF827, RPL31P52, RSL24D1P8, GPATCH8, RP11-271K11.5, FAM241A, PSMD10P1, RP11-201O14.1, PHF12, LRRTM2, RFKP1, CACYBPP1, RP1-37N7.6,
AC073333.1, MTCO3P17, LSM3P4, AGO3, RP11-677N16.1, RPL36AP48, PABPC1P3, YLPM1, HNRNPA1P42, GPATCH2L, C3orf49, FNBP4, RP11-44D5.1, MTATP6P19, RP1-37M3.8, HADHAP1, CPLANE1, MTCO3P44, PDZK1P1, SIMC1, HYDIN2, LCOR, LRRC37B, RP11-334A14.2, RPL7P57,
MTND4LP21, CTD-2062A1.2, HSPD1P11, UBN2, XPNPEP3, MORC4, NSRP1, RP11-529H22.1, CACNA1C, NCBP3, POGZ, RPL23AP34, ITSN2, MARF1, MTND4LP24, EFCAB5, RP11-493E3.1, TPMTP2, PPIG, RICTOR, HIGD1AP17, MIDEAS, RPL31P20, MTND6P32, SNRPEP9

Transcription factor: KMT2A (lysine methyltransferase 2A)
